# prolactin receptor binding

Organism: Canis lupus familiaris
Source: Gene Ontology annotations
Aspect: molecular function
Evidence codes: IEA electronic annotation

Binding to a prolactin receptor.

Genes annotated directly (1):
- PRL (prolactin): enables, IEA

Identifier: GO:0005148
Parent terms: is a cytokine receptor binding
